Organism: Gallus gallus
Source: Gene Ontology annotations
Aspect: biological process
Evidence codes: IEA electronic annotation

Genes annotated directly (1):
- AKAP8L (A-kinase anchoring protein 8 like): involved in, IEA

GO term: nuclear membrane disassembly
The controlled breakdown of the nuclear membranes, for example during cellular division.
Identifier: GO:0051081
Parent terms: is a membrane disassembly; is a nuclear membrane organization
